Gene set: Exc L3-5 Rorb Lnx2 (id:207)
Species: Homo sapiens
Database: Enrichr library HuBMAP ASCT plus B augmented w RNAseq Coexpression
Set type: marker genes of a cell type
Resource: https://hubmapconsortium.github.io/ccf-asct-reporter/

Genes (99):
- IKZF3 (IKAROS family zinc finger 3)
- IL7R (interleukin 7 receptor)
- HELB (DNA helicase B)
- TRBV7-8 (T cell receptor beta variable 7-8)
- FCRL3 (Fc receptor like 3)
- TRAV8-2 (T cell receptor alpha variable 8-2)
- PATL2 (PAT1 homolog 2)
- TRAV8-3 (T cell receptor alpha variable 8-3)
- TRBV27 (T cell receptor beta variable 27)
- TRAV9-2 (T cell receptor alpha variable 9-2)
- CCR4 (C-C motif chemokine receptor 4)
- TRBV12-3 (T cell receptor beta variable 12-3)
- IL12RB1 (interleukin 12 receptor subunit beta 1)
- MDS2 (myelodysplastic syndrome 2 translocation associated)
- TRAV26-1 (T cell receptor alpha variable 26-1)
- TRAV17 (T cell receptor alpha variable 17)
- SLFN12L (schlafen family member 12 like)
- C16orf54 (chromosome 16 open reading frame 54)
- CASP8 (caspase 8)
- TRBV2 (T cell receptor beta variable 2)
- TRAV21 (T cell receptor alpha variable 21)
- TRBV9 (T cell receptor beta variable 9)
- TRAV3 (T cell receptor alpha variable 3)
- KLRD1 (killer cell lectin like receptor D1)
- TRAV27 (T cell receptor alpha variable 27)
- TRBV29-1 (T cell receptor beta variable 29-1)
- TRAV38-2DV8 (T cell receptor alpha variable 38-2/delta variable 8)
- TRABD2A (TraB domain containing 2A)
- CD28 (CD28 molecule)
- TRBV15 (T cell receptor beta variable 15)
- TRAV2 (T cell receptor alpha variable 2)
- RNF125 (ring finger protein 125)
- TRBV5-6 (T cell receptor beta variable 5-6)
- ZC3H12D (zinc finger CCCH-type containing 12D)
- TRBV6-5 (T cell receptor beta variable 6-5)
- TRAV6 (T cell receptor alpha variable 6)
- FCRL1 (Fc receptor like 1)
- TRAV23DV6 (T cell receptor alpha variable 23/delta variable 6)
- TRBV12-4 (T cell receptor beta variable 12-4)
- THEMIS (thymocyte selection associated)
- ZNF101 (zinc finger protein 101)
- CCR12P (C-C motif chemokine receptor 12, pseudogene)
- ZNF831 (zinc finger protein 831)
- LY9 (lymphocyte antigen 9)
- TRBV4-1 (T cell receptor beta variable 4-1)
- FLT3LG (fms related receptor tyrosine kinase 3 ligand)
- PLAC8 (placenta associated 8)
- TRAV8-1 (T cell receptor alpha variable 8-1)
- TRBV6-2 (T cell receptor beta variable 6-2)
- ITK (IL2 inducible T cell kinase)
- TRAV10 (T cell receptor alpha variable 10)
- TRBV18 (T cell receptor beta variable 18)
- TRBV23-1 (T cell receptor beta variable 23-1 (non-functional))
- TRAV13-1 (T cell receptor alpha variable 13-1)
- TXK (TXK tyrosine kinase)
- CD226 (CD226 molecule)
- KLRK1 (killer cell lectin like receptor K1)
- TRBV14 (T cell receptor beta variable 14)
- TRAV35 (T cell receptor alpha variable 35)
- LOC105374971 (uncharacterized LOC105374971)
- CD40LG (CD40 ligand)
- TCF7 (transcription factor 7)
- TRAV12-2 (T cell receptor alpha variable 12-2)
- TRAV12-1 (T cell receptor alpha variable 12-1)
- TRBV10-3 (T cell receptor beta variable 10-3)
- TRAV16 (T cell receptor alpha variable 16)
- TRBV7-2 (T cell receptor beta variable 7-2)
- TRAV29DV5 (T cell receptor alpha variable 29/delta variable 5)
- TRBV7-9 (T cell receptor beta variable 7-9)
- TRAV19 (T cell receptor alpha variable 19)
- TRBV5-4 (T cell receptor beta variable 5-4)
- TRBV19 (T cell receptor beta variable 19)
- ZBP1 (Z-DNA binding protein 1)
- CRLF3 (cytokine receptor like factor 3)
- PYHIN1 (pyrin and HIN domain family member 1)
- TRAV12-3 (T cell receptor alpha variable 12-3)
- TRAV4 (T cell receptor alpha variable 4)
- TRAV14DV4 (T cell receptor alpha variable 14/delta variable 4)
- TRBV5-1 (T cell receptor beta variable 5-1)
- LOC105377703
- TRAV25 (T cell receptor alpha variable 25)
- TRBV6-1 (T cell receptor beta variable 6-1)
- GPR18 (G protein-coupled receptor 18)
- TRBV4-2 (T cell receptor beta variable 4-2)
- SCML4 (Scm polycomb group protein like 4)
- SAMD3 (sterile alpha motif domain containing 3)
- TRBV3-1 (T cell receptor beta variable 3-1)
- SIRPG (signal regulatory protein gamma)
- STK17B (serine/threonine kinase 17b)
- TRAV8-6 (T cell receptor alpha variable 8-6)
- STK4 (serine/threonine kinase 4)
- CLEC2D (C-type lectin domain family 2 member D)
- TRAV13-2 (T cell receptor alpha variable 13-2)
- TRAV20 (T cell receptor alpha variable 20)
- TRBV30 (T cell receptor beta variable 30)
- TRAT1 (T cell receptor associated transmembrane adaptor 1)
- CD6 (CD6 molecule)
- TRAV41 (T cell receptor alpha variable 41)
- CD3G (CD3 gamma subunit of T-cell receptor complex)
